positive regulation of estradiol secretion
Macaca mulatta, Gene Ontology annotations

Any process that activates or increases the frequency, rate or extent of estradiol secretion.

Identifier: GO:2000866
Synonyms: positive regulation of oestradiol secretion
Parent terms: is a positive regulation of steroid hormone secretion; is a regulation of estradiol secretion
Regulates: positively regulates estradiol secretion
Aspect: biological process
Evidence codes: IEA electronic annotation

Genes annotated directly (2):
- SPP1 (secreted phosphoprotein 1): involved in, IEA
- CYP19A1 (cytochrome P450 family 19 subfamily A member 1): involved in, IEA
